Organism: Homo sapiens
Source: Enrichr library Rummagene transcription factors
Set type: gene sets mined from supplementary tables of open-access papers
Resource: https://rummagene.com/

Genes (193):
ABCA1, ABCC10, ABCE1, ABCG2, ACAD10, ACHE, AGL, AGPAT4, AGT, AKT3, ANKRD13B, ARHGAP24, ARHGAP42, ARHGEF12, ARHGEF3, ASAH1, ATG7, ATP2B1, BCAS3, BCL2, BCL6, BCL7A, BLTP3A, BMP1, BRCA2,
BTD, CABLES2, CAND2, CAPN11, CAPN9, CASQ2, CEP85L, CFDP1, CHD9, CNOT1, COLGALT2, CORO6, CPNE5, CSNK1G3, CST3, CUX2, DCP1A, DENND4C, DLEC1, DLGAP1, DNAAF2, DTNA, EPB41L2, F5, FABP7,
FAM89A, FBF1, FCAMR, FDFT1, FGD5, FHAD1, FKBP5, FLI1, FLT1, FNDC1, FOXP1, FRK, FRMD5, GALNT2, GGCX, GGT7, GPA33, GPRIN3, GRIK1, GSS, HDAC9, HIVEP1, HMOX1, HOXA3, IL18RAP,
IL33R, IL6R, ILRUN, INHBC, INPP5D, KCNH2, KCNK5, KCNQ3, KDM4A, KIAA1755, KLHL38, LEKR1, LIG3, LMOD1, LNX1, LRRC63, MACF1, MAP3K7CL, MAPK14, MAST4, MCC, MEF2D, MEPE, MFSD2A, MIA3,
MRPL37, MUTYH, MXD1, MYH6, MYH7B, MYL2, MYO9B, N4BP2L2, NAP1L1, NAT1, NAT2, NLRP3, NPC1, NRG1, NUCLEOLIN, NUGGC, OR6N1, P2RX3, PAQR8, PARK7, PDGFRL, PDLIM5, PHACTR1, PIGR, PKD1L3,
PLA2G7, PLCE1, PLEC, PLEKHA7, POFUT2, POLB, POU2F1, PPFIA4, PRKCE, PRKCH, PROCR, PRRX1, PSD3, R3HDM2, RARG, RARS2, RCOR2, RGL1, RNF19A, RNF220, ROS1, SCN2B, SERPINE2, SETD6, SFRP2,
SH2B3, SH2D1B, SHROOM3, SIPA1L1, SLC12A9, SLC22A1, SLC25A27, SLC2A12, SLC35F1, SLC39A14, SLC44A2, SLC9A4, SMAD3, SMAP2, SMARCA4, SMG6, SPAAR, SPEG, SSBP3, ST3GAL3, STARD13, STMN1, TCF21, TDRKH, TGFBR3,
TJAP1, TMEM44, TSLIG3A, TTC39B, TTLL5, UBAC2, UBE2Z, UFSP1, UTRN, VPS11, WBP1L, WIPF1, WWTR1, YPEL2, ZCCHC8, ZFHX3, ZFPM2, ZNF618

Gene set: PMC8104016-hcg-12-e002353-s010.xlsx-mTHP1-LPS 30kb-Nearest Reported Gene IRF6
Study: PMC8104016
